# dynein light intermediate chain binding

Organism: Homo sapiens
Source: Gene Ontology annotations
Aspect: molecular function
Evidence codes: IBA biological aspect of ancestor; IDA direct assay; IEA electronic annotation; IMP mutant phenotype; IPI physical interaction

Binding to a light intermediate chain of the dynein complex.

Genes annotated directly (6):
- RAB11FIP3 (RAB11 family interacting protein 3): enables, IMP PMID:20026645; IPI with DYNC1LI1 PMID:25272277
- RILP (Rab interacting lysosomal protein): enables, IPI with DYNC1LI1 PMID:25272277; IBA
- DYNC1H1 (dynein cytoplasmic 1 heavy chain 1): enables, IPI with DYNC1LI1 PMID:25272277; IEA; IBA
- RAB11A (RAB11A, member RAS oncogene family): enables, IDA PMID:20026645
- BICD2 (BICD cargo adaptor 2): enables, IBA; IEA
- DNAH12 (dynein axonemal heavy chain 12): enables, IEA

Genes annotated directly: enables, IBA (8):
RILPL1, HOOK3, CCDC88A, RILPL2, HOOK1, CCDC88B, HOOK2, CCDC88C

Genes annotated directly: enables, IEA; IBA (14):
- DNAH17 (dynein axonemal heavy chain 17)
- DNAH10 (dynein axonemal heavy chain 10)
- DNHD1 (dynein heavy chain domain 1)
- DNAH9 (dynein axonemal heavy chain 9)
- DNAH5 (dynein axonemal heavy chain 5)
- DNAH2 (dynein axonemal heavy chain 2)
- DNAH11 (dynein axonemal heavy chain 11)
- DNAH8 (dynein axonemal heavy chain 8)
- DNAH14 (dynein axonemal heavy chain 14)
- DNAH3 (dynein axonemal heavy chain 3)
- DNAH6 (dynein axonemal heavy chain 6)
- DNAH1 (dynein axonemal heavy chain 1)
- DYNC2H1 (dynein cytoplasmic 2 heavy chain 1)
- DNAH7 (dynein axonemal heavy chain 7)

Identifier: GO:0051959
Parent terms: is a protein binding
